antiviral IFN signature (M75)
Homo sapiens, Blood transcription modules (Li and others, 2014)

Genes (22):
- ANXA3 (annexin A3)
- BCL3 (BCL3 transcription coactivator)
- C1QB (complement C1q B chain)
- CARD9 (caspase recruitment domain family member 9)
- CXCL10 (C-X-C motif chemokine ligand 10)
- DDX60 (DExD/H-box helicase 60)
- DHX58 (DExH-box helicase 58)
- ELANE (elastase, neutrophil expressed)
- FCER1A (Fc epsilon receptor Ia)
- HERC5 (HECT and RLD domain containing E3 ubiquitin protein ligase 5)
- IFIH1 (interferon induced with helicase C domain 1)
- IFIT1 (interferon induced protein with tetratricopeptide repeats 1)
- IL1B (interleukin 1 beta)
- IRF7 (interferon regulatory factor 7)
- OAS1 (2'-5'-oligoadenylate synthetase 1)
- OAS3 (2'-5'-oligoadenylate synthetase 3)
- PML (PML nuclear body scaffold)
- PTX3 (pentraxin 3)
- RARA (retinoic acid receptor alpha)
- RIGI (RNA sensor RIG-I)
- RSAD2 (radical S-adenosyl methionine domain containing 2)
- SERPING1 (serpin family G member 1)
